Gene set: USP34
Species: Homo sapiens
Database: Enrichr library BioPlex 2017
Set type: proteins that physically interact with the named protein or belong to its complex
Resource: http://bioplex.hms.harvard.edu/

Genes (15):
CSNK1A1, EIF3M, EPHA1, ERMAP, LYPD4, SUV39H1, TSPYL6, ZNF211, ZNF214, ZNF354C, ZNF550, ZNF669, ZNF707, ZNF764, ZNF785
